Organism: Homo sapiens
Source: Enrichr library DisGeNET
Set type: genes associated with a disease
Resource: https://www.disgenet.org

Genes (69):
ADH1B, ADH7, ANO1, APOBEC3B, AREG, BAP1, BCL11B, BCL2, BCL2L1, BIK, BRAF, CA9, CCND1, CDC20, CDKN2A, CEBPA, CRABP2, CSF2, CSF3, DAP, DPYD, DST, E2F1, EGFR, ERBB2,
FAT1, GPX1, GRP, HELQ, HPV6AI1, HRAS, HYAL1, IL13, IL2, IL5, ING1, KRAS, MAD1L1, MAL, MAPK1, MAPK3, MC1R, MMP1, MMP7, MXD1, NAA25, NBN, NLRP2, OGG1, PCNA,
PDGFB, PIK3CA, PLK1, PRAME, RAD51, RARB, RNF213, SLC2A1, SLC2A14, SLC2A3, STAT3, STAT6, TGFA, TGFBR1, TP53, TYMS, UROD, VEGFA, XRCC3

Gene set: Neck Neoplasms
